Organism: Bos taurus
Source: Gene Ontology annotations
Aspect: cellular component
Evidence codes: IBA biological aspect of ancestor; IEA electronic annotation; ISS sequence or structural similarity

Genes annotated directly (5):
- LSM3 (LSM3 homolog, U6 small nuclear RNA and mRNA degradation associated): part of, ISS
- LSM4 (LSM4 homolog, U6 small nuclear RNA and mRNA degradation associated): part of, IEA
- LSM5 (LSM5 homolog, U6 small nuclear RNA and mRNA degradation associated): part of, ISS; IBA
- LSM7 (LSM7 homolog, U6 small nuclear RNA and mRNA degradation associated): part of, IEA
- LSM8 (LSM8 homolog, U6 small nuclear RNA associated): part of, ISS

GO term: Lsm2-8 complex
A heteroheptameric, nuclear protein complex composed of Lsm2, Lsm3, Lsm4, Lsm5, Lsm6, Lsm7, and Lsm8, or orthologs thereof, that selectively binds to snRNAs, in particular U6 or U6atac snRNAs, and also to unspliced transcripts localized within the nucleus.
Identifier: GO:0120115
Parent terms: is a Sm-like protein family complex
